cell volume homeostasis
Aspergillus nidulans FGSC A4, Gene Ontology annotations

Any process involved in maintaining the steady state of a cell's volume. The cell's volume refers to the three-dimensional space occupied by a cell.

Identifier: GO:0006884
Synonyms: regulation of cell volume
Parent terms: is a regulation of cell size; is a cellular homeostasis
Aspect: biological process
Evidence codes: IEA electronic annotation

Genes annotated directly (1):
- ANIA_07571 (Mechanosensitive ion channel family): involved in, IEA
